Phenotype: transmission ratio distortion
Species: Mus musculus
Database: Mouse Genome Informatics, Mammalian Phenotype annotations of single-gene genotypes
Description: the frequency that an allele or haplotype in the offspring of an organism deviates from expected Mendelian ratios
Identifier: MP:0004179
Synonyms: nonrandom segregation ratio
Parent terms: is a abnormal gametogenesis

Genes whose perturbation gives this phenotype (34):
- Abl2 (ABL proto-oncogene 2, non-receptor tyrosine kinase): Abl2<Gt(kin)Byg>/Abl2<Gt(kin)Byg> PMID:9825957
- Bpifb1 (BPI fold containing family B, member 1): Bpifb1<tm1a(KOMP)Wtsi>/Bpifb1<tm1a(KOMP)Wtsi> PMID:28851744
- Capn2 (calpain 2): Capn2<tm1Pag>/Capn2<+> PMID:16433929
- Capn3 (calpain 3): Capn3<tm1Jsb>/Capn3<tm1Jsb> PMID:11134085
- Cd24a (CD24a antigen): Cd24a<tm1Pjln>/Cd24a<tm1Pjln> PMID:9028339
- Cftr (CF transmembrane conductance regulator): Cftr<tm1Unc>/Cftr<+> PMID:17506901
- Cpt1a (carnitine palmitoyltransferase 1a, liver): Cpt1a<tm1Pwo>/Cpt1a<+> PMID:16169268
- Cttn (cortactin): Cttn<Gt(RRS284)Byg>/Cttn<+> PMID:20004659
- Cyp17a1 (cytochrome P450, family 17, subfamily a, polypeptide 1): Cyp17a1<tm1Vpap>/Cyp17a1<+> PMID:15890676
- Dyrk1a (dual-specificity tyrosine phosphorylation regulated kinase 1a): Dyrk1a<Gt(XQ0369)Wtsi>/Dyrk1a<+> PMID:26374847
- Fancm (Fanconi anemia, complementation group M): Fancm<tm1.1Htr>/Fancm<tm1.1Htr> PMID:19561169
- Fos (Fos proto-oncogene, AP-1 transcription factor subunit): Fos<tm1Wag>/Fos<tm1Wag> PMID:1465144
- Gem (GTP binding protein overexpressed in skeletal muscle): Gem<tm1.1Jgun>/Gem<+> PMID:22761801
- Gt(ROSA)26Sor (gene trap ROSA 26, Philippe Soriano): Gt(ROSA)26Sor<tm4(RNAi:Gsk3a,Gsk3b)Rkuhn>/Gt(ROSA)26Sor<+> PMID:18327788
- Hspd1 (heat shock protein 1 (chaperonin)): Hspd1<Gt(OST171441)Lex>/Hspd1<+> PMID:20393889
- Krt19 (keratin 19): Krt19<tm1Alki>/Krt19<tm1Alki> PMID:16015579
- Mapk1 (mitogen-activated protein kinase 1): Mapk1<tm2Hed>/Mapk1<+> PMID:16226508
- Mmachc (methylmalonic aciduria cblC type, with homocystinuria): Mmachc<Gt(AZ0348)Wtsi>/Mmachc<+> PMID:24889031
- Nat2 (N-acetyltransferase 2 (arylamine N-acetyltransferase)): Nat2<tm1Esim>/Nat2<tm1Esim> PMID:12815365; Nat2<tm1Esim>/Nat2<tm1Esim> PMID:17961509
- Odf2 (outer dense fiber of sperm tails 2): Odf2<Gt(RRO072)Byg>/Odf2<Gt(RRO072)Byg> PMID:17078042; Odf2<Gt(XL169)Byg>/Odf2<+> PMID:20550699
- Om (ovum mutant): Om/Om<+> PMID:15744049
- Pcsk1 (proprotein convertase subtilisin/kexin type 1): Pcsk1<tm1Mbi>/Pcsk1<+> PMID:17490633
- Pcsk4 (proprotein convertase subtilisin/kexin type 4): Pcsk4<tm1Mbi>/Pcsk4<tm1Mbi> PMID:9192653; Pcsk4<tm1Mbi>/Pcsk4<+> PMID:9192653
- Ppp1r3b (protein phosphatase 1, regulatory subunit 3B): Ppp1r3b<tm1.1Arte>/Ppp1r3b<tm1.1Arte> PMID:19275933
- Rlim (ring finger protein, LIM domain interacting): Rlim<tm1.1Inba>/Rlim<tm1.2Inba> PMID:20962847
- Shb (src homology 2 domain-containing transforming protein B): Shb<tm1.1Miwe>/Shb<+> PMID:17676633
- Slxl1 (Slx-like 1): Slxl1<em1.1Jbmu>/Y PMID:31630956
- Sub1 (SUB1 homolog, transcriptional regulator): Sub1<tm1.2Ics>/Sub1<tm1.2Ics> PMID:27471272
- Supv3l1 (suppressor of var1, 3-like 1 (S. cerevisiae)): Supv3l1<tm1Jkl>/Supv3l1<+> PMID:17961633
- t (t-complex): t<wN10>/t<wN10> PMID:2016041; t<wN11>/t<wN11> PMID:2016041; t<wN13>/t<wN13> PMID:2016041; 10 more
- Tent5a (terminal nucleotidyltransferase 5A): Tent5a<m1Mhda>/Tent5a<m1Mhda> PMID:22527485
- Vav1 (vav guanine nucleotide exchange factor 1): Vav1<tm1Bbd>/Vav1<+> PMID:7828581
- Xist (inactive X specific transcripts): Xist<tm5.2Nbd>/Y PMID:21389056
- Zeb1 (zinc finger E-box binding homeobox 1): Zeb1<Tw>/Zeb1<+> PMID:10669096
